Organism: Homo sapiens
Source: Alliance of Genome Resources disease annotations
Evidence codes: IAGP association of genotype and phenotype; IEA electronic annotation

Associated genes (2):
- SRC (SRC proto-oncogene, non-receptor tyrosine kinase): marker via orthology, IEA based on Src (Rno)
- BRAF (B-Raf proto-oncogene, serine/threonine kinase): implicated, IAGP PMID:25266736

Disease: pancreatic acinar cell adenocarcinoma
A pancreatic adenocarcinoma that has material basis in cells with morphological resemblance to acinar cells and is associated with increased serum lipase.
Identifier: DOID:5742
Synonyms: pancreatic acinar cell carcinoma
Parent terms: is a acinar cell carcinoma; is a pancreatic adenocarcinoma
